# succinate-CoA ligase (GDP-forming) activity

Organism: Schizosaccharomyces pombe
Source: Gene Ontology annotations
Aspect: molecular function
Evidence codes: IBA biological aspect of ancestor

Catalysis of the reaction: GTP + succinate + CoA = GDP + succinyl-CoA + phosphate.

Genes annotated directly (1):
- SPOM_SPAC16E8.17C (succinate-CoA ligase alpha subunit): enables, IBA

Identifier: GO:0004776
Parent terms: is a succinate-CoA ligase activity
